Organism: Rattus norvegicus
Source: Gene Ontology annotations
Aspect: biological process
Evidence codes: IBA biological aspect of ancestor; IDA direct assay; IEA electronic annotation; IMP mutant phenotype; ISO sequence orthology; ISS sequence or structural similarity

Genes annotated directly (21):
- Ins2 (insulin 2): involved in, IBA
- Il13 (interleukin 13): involved in, IDA PMID:11739109
- Rapgef4 (Rap guanine nucleotide exchange factor 4): involved in, IMP PMID:25126967
- Ep300 (EP300 lysine acetyltransferase): involved in, IMP PMID:12477714
- Rph3al (rabphilin 3A-like (without C2 domains)): involved in, IMP PMID:17067543; IEA
- Rab34 (RAB34, member RAS oncogene family): involved in, IMP PMID:19641095
- Apbb1 (amyloid beta precursor protein binding family B member 1): involved in, IMP PMID:10075692
- Prkcq (protein kinase C, theta): involved in, IDA PMID:11095914
- Tgfb1 (transforming growth factor, beta 1): involved in, ISS; IEA; ISO
- Pofut4 (protein O-fucosyltransferase 4): involved in, ISS; IEA; ISO
- Arf1 (ARF GTPase 1): involved in, IMP PMID:8294513
- Vegfc (vascular endothelial growth factor C): involved in, IMP PMID:16618418
- Unc13b (unc-13 homolog B): involved in, IMP (part of cellular response to glucose stimulus) PMID:19641095; ISO
- Ptger4 (prostaglandin E receptor 4): involved in, IMP PMID:8679543
- Exph5 (exophilin 5): involved in, ISS; IEA; ISO
- Pcsk1 (proprotein convertase subtilisin/kexin type 1): involved in, IMP PMID:12721373; IDA PMID:9389490
- Zfp384 (zinc finger protein 384): involved in, IDA PMID:10669742
- A1cf (APOBEC1 complementation factor): involved in, IMP PMID:20541607
- Ins1 (insulin 1): involved in, IBA
- Ier3ip1 (immediate early response 3 interacting protein 1): involved in, ISS; IBA
- Adora2a (adenosine A2a receptor): involved in, IDA PMID:14742743

Genes annotated directly: involved in, ISO (20):
Sytl4, Igf1, Cd33, Ppia, Adam9, Il1a, Myh10, Fgg, Myo18a, Abcg1, Ang, Pard6a, Ppid, Apbb3, Pparg, Ppial4d, Cd2ap, Tgfb3, Dnm1l, Fga

Genes annotated directly: involved in, IEA; ISO (6):
- Ankrd1 (ankyrin repeat domain 1)
- Arf6 (ARF GTPase 6)
- Atp13a2 (ATPase cation transporting 13A2)
- Fgb (fibrinogen beta chain)
- Frmd4a (FERM domain containing 4A)
- Trem2 (triggering receptor expressed on myeloid cells 2)

Genes annotated directly: acts upstream of or within, ISO (4):
Kcnn4 P2rx7 Sec24a Stxbp5l

Genes annotated directly: involved in, ISS; ISO (5):
Golph3, Golph3l, Pofut3, Tgfb2, Tmed10

Further genes annotated to more specific terms (130):
Cartpt, RT1-Db1, Gper1, Bsg, Ffar1, Aacs, Myh9, Neurod1, Wls, Acsl4, Irs2, Mpc2, Ghrl, Cacna1e, Mir7b, Trpm4, Gck, Baiap3, Trh, Gip, Ppp3cb, Lrp1, Snap25, Gpr27, Prkn,
Fto, Agt, Nadk, Sirt1, Nnat, C2cd2l, Jak2, Nmu, Cacng4, Glrx, Pck2, Camk2n1, Doc2b, Cask, Isl1, Hcar2, Cacna1c, Tcf7l2, Prkce, Slc2a2, Casr, Adcy8, Ppard, Sybu, Gnas,
Vsnl1, Olr59, Kif5b, Hcfc1, Trpm2, Sirt3, Trpm5, Vps35, Myrip, Nkx6-1, Crh, Pfkm, Tardbp, Egfr, Psmd9, Bad, Mlxipl, Dynll1, Gja1, Trpa1, F2rl1, Tlr4, Capn10, Ucn3, Pla2g6,
Nr1h2, Aldoa, Ptbp1, Pfkfb1, Gipr, Lrrc8a, Pdx1, Sox4, Serp1, Lepr, Ptpn23, Cacna1d, Atg7, Vamp8, Hnf1a, C1qtnf3, Camp, Glp1r, Abat, Slc25a12, Nr0b2, Rfx6, Ncoa6, Arrb1, Blk,
Oxct1, Cd38, Cacna2d1, Mmp13, Cck, Oga, Sirt6, Gcg, Abcc8, Glud1, Efna5, Gpr39, Slc30a8, Nlgn2, Gpr68, Mcu, Glul, Rac1, Tm7sf3, Tmem132a, Tlr2, Rbp4, Mrgpre, Stx4, Nr1h4,
C1qtnf12, Gpld1, Osbp, Gprc6a, Hif1a

GO term: positive regulation of protein secretion
Any process that activates or increases the frequency, rate or extent of the controlled release of a protein from a cell.
Identifier: GO:0050714
Synonyms: up regulation of protein secretion; up-regulation of protein secretion; upregulation of protein secretion
Parent terms: is a regulation of protein secretion; is a positive regulation of protein transport; is a positive regulation of secretion by cell
Regulates: positively regulates protein secretion
Child terms with annotated genes: positive regulation of insulin secretion (114); positive regulation of Wnt protein secretion (4); positive regulation of adiponectin secretion (3); positive regulation of secretion of lysosomal enzymes (1); positive regulation of renin secretion into blood stream (2); positive regulation of pancreatic amylase secretion (2); positive regulation of prolactin secretion (4); positive regulation of pancreatic trypsinogen secretion (1); positive regulation of matrix metallopeptidase secretion (4)
